GO term: long-chain fatty acid import into peroxisome
Species: Danio rerio
Database: Gene Ontology annotations
Description: The directed movement of a long-chain fatty acid into a peroxisome. A long-chain fatty acid has an aliphatic tail containing 13 to 22 carbons.
Identifier: GO:0015910
Synonyms: peroxisomal long-chain fatty acid import; peroxisomal long-chain fatty acid uptake
Parent terms: is a long-chain fatty acid transport; is a peroxisomal membrane transport; is a intracellular lipid transport; is a fatty acid transmembrane transport
Aspect: biological process
Evidence codes: IBA biological aspect of ancestor; ISS sequence or structural similarity

Genes annotated directly (2):
- abcd4 (ATP binding cassette subfamily D member 4): involved in, IBA
- abcd1 (ATP binding cassette subfamily D member 1): involved in, ISS; IBA
